Gene set: H3K79me2_skeletal muscle myoblast_hg19_1
Species: Homo sapiens
Database: Harmonizome dataset ENCODE Histone Modification Site Profiles
Set type: histone modification site profile
Association: gene-histone modification site profile associations by modification of histone near gene in cell line
Measurement: histone DNA-binding by ChIP-seq

Genes (2165):
GAS1, AIMP1, NPR2, MOV10, MIR21, BRMS1, MRPS33, DNAL4, CASP9, EHBP1L1, GPS1, INPP5K, KGD4, APEX2, ACOX3, LYRM7, GPHRB, AKR7A2, FAM131A, GPAM, MIR626, HROB, ATG10, DUS3L, TSLIG2,
BRD3OS, MYBBP1A, BTBD19, LOC653513, DUSP2, DHPS, BIVM, AVEN, NOL9, CDYL2, MIR3691, ERCC2, COMMD8, IFIT3, ADAMTS13, ENTPD3-AS1, IER5L, NOL12, EIF3G, SNORD138, ACTC1, LINC02693, GPR108, CTSL, DDX12P,
DGKQ, MYPOP, MGST2, MTX1, ANKRD37, PHETA2, RIMOC1, ABHD14A, DNAJC9, INO80B, ALDH1L2, ASB8, DEPDC5, RFLNB, HYOU1, CISD1, ENDOV, APBB3, GSTP1, NDUFAF1, HRAS, IGSF8, GINS3, LOC100129027, NOC2L,
HDDC2, ENO2, KDELR1, KCNJ13, DNTTIP1, GOLPH3L, DTWD1, BLVRA, AUNIP, COPS7A, BAP1, DRG2, LMBR1, MRPL49, HINFP, MACROH2A2, ACOT2, C18ORF21, GNRHR2, CEP76, ARL4D, MMS22L, MRPL43, NSL1, GLMN,
CCDC34, LOC728752, BLOC1S4, HAUS1, ENKD1, HSPBP1, ARHGEF40, KDELR3, MIR1292, KIF3B, KCTD18, C11ORF48, CDK11A, FRA10AC1, DLAT, MIR3944, GABARAPL1, GDAP2, MCCC1, HASPIN, LLPH, MSH2, DHX37, LOC284950, ECH1,
DSN1, GLYCTK, CRISPLD2, TLCD3A, MIR589, MIR3180-2, EI24, GABPB1-IT1, DGCR6L, KCTD13, CSAD, COMMD1, ELP6, INO80D, DUSP13B, ARMCX4, MRPS31, ERGIC3, HACL2, RTL8A, CRIPT, FXYD5, ALG14, MIR3648-1, CROCCP3,
CPD, IL6, MIR4740, CBY1, EVI2A, A1BG-AS1, JSRP1, EFCAB7, LCMT2, B4GALT2, LPAR4, CCT6B, EFL1, HECTD3, HMOX1, COX17, HAUS4, LRP3, MIR877, NME7, DNAAF8, LOC100133091, IL11, COL25A1, MRPL45,
TIMM29, SLC67A2, ANAPC1, BORCS5, LANCL1, CLN8, FAM221B, BORCS8, C12orf43, HUS1B, CCDC102A, DOHH, AP5S1, DHX57, CWC15, ALG12, CRTC1, LTA4H, CCT6A2P, FOXRED2, ALG3, NLE1, DDX28, IL10RB, HTRA2,
GNAS-AS1, ATP5PD, HSCB, KHNYN, IL17RC, ANKRD42, CEP41, FAM13A, MCAM, SLC49A4, MAGI2-AS3, COX10, MIR4474, CHMP1A, DOLPP1, FAM3A, DKK1, LARS2, CHKA, ANAPC4, DNAJC17, CERS5, MZT2A, GATB, LRRC45,
ACVRL1, MRPL17, GMEB1, NIPSNAP1, ECHDC3, CERK, ENTPD5, CRLF1, GPX2, GPATCH1, GCFC2, FOXM1, LOH12CR2, CHUK, MRI1, CARD8-AS1, SLC33A2, MMP19, COQ4, CEBPD, IRGQ, MCM3AP, GNG3, RBIS, MCEE,
ATP1A1-AS1, CDIN1, BNIP1, DSE, HEXIM1, CEP250, CASP6, CAAP1, MKNK1, PRXL2A, MED12, JOSD2, TMEM268, CAMTA2, GEMIN5, HSPB3, C1RL, IRF2BP1, CYB5R1, LOC645166, BABAM1, COMMD2, LOC439994, CIRBP-AS1, DPY19L4,
KCTD2, ATAD2B, HMBS, HEMK1, LSM3, GRAMD4, GAS5, GABPA, STPG4, CARD10, HINT3, BOLA3-DT, AHSA1, ATIC, DDX56, ACAD8, MIR26B, DOK1, FUCA2, MIR93, PALS1, KCNJ2, ANKRD30BL, ANAPC16, BEX3,
ME1, MIR4757, ATG9A, MYL4, LOC100652768, TEPSIN, NSMCE1, DHCR7, MORN2, BBX, KCTD21, MEAF6, NOL8, MBOAT7, HMGN4, FTH1, MIR339, MCM10, ATP5ME, BORCS6, MIR3192, MRPL58, MCTS1, LIN52, MIR1908,
CRTAP, MIR92B, FRG1BP, GABRE, EVI5L, NUCB1, CDC6, GTPBP6, AHNAK2, FKTN, LIPT1, FERRY3, EME1, JAZF1-AS1, LOC729609, FKBP1AP1, LYPLA2, D2HGDH, ARHGAP33, ESF1, CBLN3, BORCS8-MEF2B, NSUN5, C9orf43, MOAP1,
C1orf74, EIF1AD, IRF2BPL, ALG9, MRNIP, APOBEC3C, KDM8, GFM1, LOC339874, GEMIN8, CCNE2, KDM4D, DCDC1, METTL17, IRAK1BP1, RETREG2, CDC42SE1, H1-10, FARSA, MPI, ISOC2, MIR548Z, HACD1, MIIP, MIR130B,
ALKBH6, DLX3, ARMCX2, COA5, GPATCH4, MED18, FANCF, ALAD, NIPAL3, UTP25, LYSMD4, DESI1, MIR3180-5, RAB5IF, GABPB2, IMP4, ACD, CEP57, HOXC8, EFNA4, MZT2B, KBTBD7, KIAA0930, DPM3, MYL6,
COA3, ANKRD26, CALCOCO2, GBA1, CFAP36, MED24, AACS, FAM162A, LINC00685, FLJ30679, ANKH, AHI1-DT, MIR4658, FAHD2A, HOXA1, DEF8, YJU2, DDX11, LRP5L, TIMCC, DDAH2, WASHC3, DNPEP, NRBP2, GBP3,
IRF3, DNAJC18, BDH2, MAN1B1, ASCC1, NKIRAS1, ARGFXP2, MTFR2, AIFM2, NEURL4, CYB561D1, MIR3129, MCRIP1, AARS2, MAN2B1, KLF2, FBXO3, KIF3A, LOC642236, ATP5MC1, MRGBP, LOC81691, GALNT15, ESR2, MIR3180-3,
EIF2D, ALG5, EIF2B2, EXO1, DAPK3, GTF3C6, COQ3, FGGY, CCDC71L, ATG4D, DDRGK1, DDX27, ABHD14A-ACY1, LIN7C, CZIB, CENATAC, MYL12B, GALNS, CHST2, LRRIQ3, GIGYF1, DSCC1, WASHC2C, NDC80, MICOS13,
LETMD1, CLCN2, DPH2, CDKL3, IFT172, BLOC1S5, ILK, CARF, ACER3, DCAF11, AMDHD2, LOC642852, ING2, FAM193A, DUSP16, CCDC126, MIR660, NDUFA3, FASN, DAZAP2, TMEM250, FOXRED1, ALKBH3, LYST, NEIL2,
MIR762, NDUFB4, DLX2, ODAD3, MYDGF, MYOG, BCAP31, ACAA1, NOP53, DENND4A, HMGCL, CHPF2, MGAT4B, MZF1, CCPG1, MIF, MSX1, GPATCH11, DHX40, ANGPTL7, LMAN2L, AKTIP, ADAMTS4, DUSP11, CBX3,
LOC728613, LYSMD3, ALYREF, CDK5RAP3, DUSP23, DHTKD1, GPER1, MORN4, CCDC174, KLF10, MFSD1, EIF5A2, MMAB, MLLT6, MRPS15, DELE1, MIR4741, MOB3C, BAD, ENDOG, CES2, MRPS11, AFG1L, B3GNT9, METTL15,
DNAI7, NDUFS7, FAM76A, BLTP1, MIR19B1, LOC100289561, HDAC8, COG7, USF3, NBPF15, CSTB, COQ6, GSS, ADIRF, CEP162, FBXO17, MITF, LAS1L, NBR2, ISY1-RAB43, GSPT2, BOC, COG6, MTA3, DENR,
BANF1, CPNE3, DUSP12, CCDC138, B4GALT3, BBC3, RIOX1, MIR185, CCDC8, FZD7, MT2A, NT5C3B, FSTL3, EIF1AY, CNNM4, NFKBIL1, PICSAR, METTL1, C2CD2L, DPP3, MT1X, CUL9, HBP1, MTCP1, ITSN2,
FAM185A, IMPA2, MIR1248, CCZ1, INTS7, FAM167A, H2AX, MLLT10P1, MIR1236, FLYWCH2, C9orf40, HYPK, HMGB1, GBX2, FLYWCH1, ESPL1, CYBC1, EIF2B1, C19orf44, CWF19L2, LDOC1, KCNK6, IZUMO4, CHKB, CREB3L4,
KDM1B, EEF1AKMT3, FAM227B, XTBD1, CSTF2, COA6, CHTF8, CFAP61, B9D1, DOP1B, MCM5, MARCHF8, CDPF1, NFKBIA, GIPC2, MRPL39, METTL2A, ATG13, CIAO3, MIR3189, AP4B1, MRPS17, LOC100288069, DBI, ALDH7A1,
FKBP10, MIR564, BIRC5, CDC26, SPOUT1, NKAPD1, DYRK1B, CCZ1B, INTS4, CFAP298, IRF7, LTBP3, BTBD6, IFT20, ENOX2, MRPL4, CYB561A3, CCDC7, GCC2, MAVS, BDKRB1, FUOM, DHRS7B, MFAP5, NIT1,
NDUFB1, NDUFA1, ABT1, CACFD1, JUN, BBLN, FYCO1, NOTCH3, CD109, MIR548C, CCDC112, MAP7D1, CIRBP, KICS2, BCL3, ELP1, LOC730101, ANKRD49, FHIP2B, BCAS3, C21orf91, MCCC2, EPM2AIP1, ANKRA2, GGT7,
DTYMK, IFT122, DGLUCY, FBXO45, CRYZ, FAM32A, DHX32, MUM1, NADSYN1, HSPB2, STEEP1, FOS, NUBP1, FITM2, HARS2, MCRS1, MAP9, CDK10, ARRDC4, NOP56, NUBP2, MIR4449, LOC389906, RUSF1, KBTBD6,
MBD4, LOC100288637, C18orf32, FLJ44511, CDCA8, METTL14, LIX1L, MINDY1, NELFB, GOSR1, ITGA10, FKBP8, NTHL1, KLHL36, AADAT, ENSA, NDUFB8, ACYP1, CRIP2, CPOX, FTL, ARL6IP4, ESS2, NOP16, CSTF2T,
DGKA, MRS2, EDF1, MTCH2, MIR3188, DNAJC16, NAA38, JAG2, NR1D1, AAAS, AGPAT4, MEIS2, TOP6BL, ATF6B, GOLGA2, FPGT, HES6, TLE5, LOC100507462, EZH1, CMTR1, ETHE1, FAM111A, ID3, BCL7A,
MEX3A, MPPE1, ATG16L2, MAP1S, MLH1, AMIGO2, CASTOR3P, HTATSF1, FIBP, MLH3, CHAC1, ALDOA, GBP1, IFIT5, ALKBH7, BRWD1, LOC100505549, WDCP, CCDC22, FBRS, JTB, ZNF875, MRE11, ERMARD, HSD17B1,
CENPI, GADD45GIP1, MPDZ, NAE1, RMC1, ID1, L3HYPDH, MCM2, CETN2, CFLAR-AS1, H19, HIP1, GABARAPL2, GPHRA, ALKBH1, BTD, CRELD2, CTR9, CCNDBP1, LSM10, DCTN3, DPY30, FASTK, ERI2, MIR4678,
DYNC2LI1, AMZ2, MPV17L2, HPS4, DNAJC24, CLN3, BRI3BP, ATXN7L2, ISY1, MTHFSD, FDX2, EXO5, BCL7C, MIR301B, MTERF2, FANCI, ARSA, BRIX1, NAA80, INTS15, CDC25C, MAP3K12, MIR3177, CALR3, DNAJB2,
GPR180, NGDN, NSDHL, MOCS2, HAUS5, ADAM23, CLPP, MSANTD3-TMEFF1, NCAPD3, DPH1, H2AZ2, DPCD, ABCC4, IGHMBP2, GBA1LP, ABHD18, MIR708, ARMC7, EDEM2, GPC2, ATP6V1F, CNTROB, IDS, CCDC87, CABLES2,
HSPB1, INSR, LOC100130705, MRPL28, MIR639, MRPS9, DUS2, CDADC1, MIR125A, AARSD1, BCAS2, FGF11, TWNK, ASPSCR1, GPR137, LRSAM1, FBXO21, ECT2, AASS, AGFG2, GLUD1, LINC00273, ATXN7L1, MIR937, DTL,
KBTBD8, CARD8, MIR335, E2F1, EME2, GRK2, ABCC3, FPGT-TNNI3K, L2HGDH, C1RL-AS1, B3GAT3, ERMAP, LINC00467, MIR4657, NABP2, ALG10, ATP8B2, MRTFB, BCAP29, LRP10, DHDDS, MRPS18C, BLOC1S5-TXNDC5, JAZF1, MIR4754,
MEN1, CDIPT, MDH2, ISCA2, MIR3198-1, MLYCD, NOMO2, CNPY4, HNMT, MCM6, LOC645513, MIR3180-1, KLHL26, NARS1, YJU2B, ING5, CCSAP, FOXC1, KCNJ14, CAMK2G, FAM111B, EDRF1, NFKBIZ, ALKBH2, CHMP5,
ATXN7L3, CDKN2D, MRPS23, LZTR1, MRPL11, ABHD14B, CWF19L1, MIEN1, POGLUT3, HOXA7, MBLAC1, MRPL53, PIERCE1, EMC3, EID1, MAPK12, CDK2AP2, DACT1, BIVM-ERCC5, MIR4516, BDNF-AS, RNF32-DT, LAMTOR2, ACTG1, EIF3K,
INTS8, CIPC, NIPSNAP2, CCDC107, NLRP1, CHMP6, GTF2E1, NTPCR, LAMA5, CFAP52, HSPB2-C11orf52, CCNK, ARMC5, CCDC82, METTL26, DDB2, CHCHD5, PIMREG, LOC641367, KLHDC8B, EXOSC6, CCDC43, ENDOD1, MOB3A, MRPS2,
NEK3, METTL4, CPNE7, BMS1, MIX23, MIR1539, MIPEP, COA7, NFU1, BEND3, CHCHD7, DOCK9, IFRD2, COX15, KIZ, ACTR3B, ENTPD7, ATP5PF, MLST8, ETFRF1, IFT140, KCTD11, ELMOD3, MARS2, GPN1,
LOC728554, IDH3B, AGAP3, CRELD1, NFKBIB, ASF1B, SLF1, PRXL2B, AGPAT1, GALNT5, MMUT, ATG2A, INTS12, DIS3, MIR3936, AMACR, ARL10, FANCE, VMA22, MIR550A1, FBXL6, LIF, DHX38, NIF3L1, BLMH,
MFSD2A, FKBPL, HAS1, IKBKG, ECM1, MTX3, CHFR, ITGB3BP, GDF11, DECR2, GPX7, HPS1, LMLN, TMEM94, GGT5, NPHP3-AS1, FERMT3, BECN1, FDXR, MIR3180-4, LDAH, MYH7B, CPT2, FIS1, ARSK,
LINC00526, SAXO6, HMG20B, GPALPP1, LPCAT4, MTOR, LOC646471, GALE, MMACHC, CORO1B, GTF3C3, MR1, BRAT1, CENPP, C20orf96, MIRLET7G, KLHL2, MYEF2, HSPBAP1, CITED2, KARS1, FNDC5, ACSF2, MRPS14, ARHGAP32,
LPCAT2, IL32, HSDL2, MIR3654, GSTZ1, CLUHP3, DROSHA, MESD, MIR550A2, FAM89B, BAX, DSTYK, SHLD2, CYB5R4, ATP5IF1, MYBL2, RTL8C, LOC642361, GYG1, MIR1282, MIR663B, ATP6V0A2, ANKRD13B, GMPPA, DEMA1,
MIR497HG, MRPS26, BBOF1, AFMID, NT5C, MIR199A1, HNRNPA1L2, HOMEZ, NAGPA, CIT, KIAA1614, KHDC1, CRYAB, FAM220A, BAMBI, TRMO, MIR3687-1, LOC100130950, ADI1, MIR152, LOC283335, SLC71A3P, BLOC1S3, MCAT, NOP10,
DAPK2, C1orf52, ACOT11, BCL2L12, GNE, MTMR14, MINPP1, CARMN, ALG2, NSUN6, ATP5F1A, METRN, LOC93622, MIR4646, AGK, NSMCE2, MIR4633, ETF1, GEN1, BRF2, MFSD8, APEH, DUT, MIR4667, BAG1,
MAPK3, KCNAB2, GARIN5A, FKBP9, ALG10B, DENND4B, ABCD1, LAP3, EXOSC10, DCTPP1, CTNNBIP1, BCL2L11, FITM1, ARL2BP, DNAJC10, LOC652276, FBXL20, GDF15, FZD2, NARS2, METAP1D, ID2, LOC100506713, LOC441242, ITGB1BP2,
ARHGEF39, GTF2F1, KLHL17, LYRM2, NOX5, DUS1L, MIR3656, NLRP10, LARP7, JUND, CSTPP1, MVK, LRWD1, BOLA3, GDE1, FLOT2, LINC02381, MEG3, EMG1, GAB1, IQGAP3, DMAP1, DENND6B, EXOC7, LINC02908,
NKRF, MIR23A, DTNB, NFRKB, NEK2, GLMP, CHEK1, IPMK, MXRA7, MIR3162, NME6, HGSNAT, ELAC2, AMMECR1L, AGA, DDIT4, MAPK7, FAM218A, NAPEPLD, CCDC97, INTS10, BLZF1, BRWD1-AS1, MIR22, C3orf62,
NID2, FIZ1, ENTREP3, GUSBP4, CENPS, ATP7A, MFAP1, ARID3B, CCDC163, MON1B, BTBD2, NDUFS8, LMF1, NINL, AKAP7, FAIM, CENPB, CHMP1B, GPN3, MRPL27, MTRNR2L3, ANKRD9, BRCA1, BBS1, APH1B,
KCNE4, ATP5PB, MIR4749, MAT2A, NPC2, BBS7, MIR3152, FOXD2, GFER, MFN1, NEK4, CENPK, IFT38, METTL18, IMPACT, LGALS3BP, ERG28, MRPS34, GPX4, MTRF1, FECH, ANKS3, FAM161B, AGGF1, C5orf22,
C1orf159, C16orf95, CACNA2D1, CLBA1, ALG1, GSTCD, MIRLET7E, DMAC2, DYNLT3, GRWD1, BTRC, NR1H2, CMAS, LMTK2, GHITM, MIR4707, DISC1, CNDP2, BOLA1, ACAD11, BICC1, IFT43, NOP9, LACTB2, NPRL3,
MCTS2, ABCC5, DUSP3, MIR4513, GADD45B, ATP5F1D, IDUA, MOSPD3, AP1S1, MOGS, CLEC11A, MIR4721, AHCYL2, LOC284023, COQ7, GYS1, MIR665, CHST14, MRM2, CCIN, AP1AR, CTNS, CTSA, ACY1, ERCC1,
NLN, IDE, MRPL32, ETFDH, CETN3, LOC150776, CREM, CXXC1, PAXX, NDUFA5, MLF2, LAYN, SMIM26, MAP3K6, HNRNPH2, CYTH2, KIAA0753, DYM, GADD45A, GRIPAP1, GPR135, DCTN2, BEND6, CEP131, NFKBID,
MIR3146, HARBI1, DPY19L3, DDA1, LOC554206, NAXE, ATG2B, ODR4, COL7A1, CIP2A, EIF2B5, DDX59, CCDC121, KIAA0586, GPRIN1, LAMTOR4, MIR92A1, KDM5D, MRPL15, CBX6, BCKDHA, MIR4458, FBXL19, ADAM15, DRP2,
CHTF18, KRT10, MBTD1, EVA1B, ACTR6, FKBP15, MT1L, NBR1, NKX3-1, ATP5PO, NAP1L5, MIR3925, LUM, KIAA0825, CHLSN, BACE1, KIF7, CCS, MIR4687, KLHL27, DHRS1, C2orf68, HELQ, CBR1, MAP3K13,
FBXL9P, LOXL3, DHRS11, MT1E, ARMCX6, APOL6, ATAD3A, ERLIN2, GTF2H1, FMC1, HBEGF, LOC100499489, MRPS21, LINC00339, EIF4A3, NAGLU, EGR1, NPDC1, HOXB3, NME2, MIR675, MIEF2, ARL6, MRPS7, INTS2,
H1-10-AS1, FAM156A, HELZ, CHST12, ADPRM, C2orf76, HTR7P1, ING1, BPHL, EXOC1, CPSF2, DRC10, APLF, EIF3I, NDUFV1, MIS18A, LOC100506023, CREBRF, MRPL54, AKR1A1, CDKN3, ISL2, MIR4759, GSK3A, UTP4,
RRM2, EEFSEC, MRPL38, FAAP100, METTL25, RAMAC, MRPL46, COPZ2, C8orf33, ECI1, DORIP1, CRYL1, SGF29, FAU, MTHFR, LOC339803, HLX, CCDC51, MAN2B2, FLJ37035, H3-3B, CETN4P, LGALS8-AS1, DANCR, CLDN20,
IGIP, MANBA, LCA5, AGTRAP, NUBPL, ACP2, HEY1, ESYT1, CCND3, COLGALT1, NDUFB7, KRTCAP2, DENND2C, MIR550B2, MIR155, ING4, MARS1, STYXL2, DHFR, HEMK2, EID2, MIR4530, ANKRD18B, GNPAT, CROT,
MIR4648, JMJD8, MIR3936HG, ATOSA, EAF2, CABIN1, HACL1, LRRC49, APCDD1L, DDX51, DYRK3, MED23, NME4, EPHB4, GPRASP3, HEBP1, MIR4700, CCNYL1, CALCOCO1, ACAA2, HOTAIRM1, MAGOHB, BRCC3, CSDC2, CENPQ,
LOC100128398, DBF4B, MED16, GON7, LINC00311, ELOVL6, MIR4796, CENPM, GAS2L1, LOC440028, MIR548J, ANGPT1, LTBR, PRORP, GXYLT2, GSTA4, SANBR, IL17RE, IQCE, NAP1L3, NEURL2, DCAF15, C7orf25, MIR502, DDX19B,
MIR558, ACTR10, RTL8B, MIR424, MUTYH, LOC100134868, C18orf54, EBP, CXCL2, MAPDA, GCDH, ADCY9, MIR4742, ENO3, ABCE1, EZH2, FN3KRP, MTO1, LRRC46, NAT14, AIP, EMILIN1, NEK1, CIDEB, CCDC15,
FAHD1, GPAA1, CLPTM1L, IFT22, FAM76B, CNNM2, CD24, CMC4, ACBD4, AMN1, NADK2, IFT46, ENOSF1, HPS5, GTF2H3, MSH3, HMCES, IDNK, FANCD2, DNAL1, ARL3, ABHD10, EXOSC3, ANXA4, CRPPA,
NOL11, CSF3, ABRAXAS1, KMT2D, C3orf52, NDUFS2, DOCK4, MRPL52, CAD, ARHGDIA, GALT, DNA2, BSDC1, CCL20, ATG4A, IMP3, ARHGEF6, ALKBH8, GET3, DTD2, MIR553, HYI, GLB1L, H2AC6, IFT57,
MIR623, IFI44, COX6B1, VCF2, C22orf23, ACOX1, A4GALT, METTL2B, CCDC167, CDK11B, ASNS, INPP5B, MIR99B, JRKL, ALAS1, MGC72080, NARF, EMSY, MIR188, ECHS1, CCDC142, CASP4, LOC100507156, ANAPC10, BCS1L,
NDUFA7, LOC100506083, DHX34, APBA3, EPB41L4A-AS1, MRFAP1, LTB4R2, BTN2A3P, C19orf25, DKFZP586I1420, TEDC2, CDK5, ACBD5, LIG1, GSTK1, MIR195, BRMS1L, MVD, NPHP3-ACAD11, IARS2, MRPL16, HDAC1, EML3, HSPA8, LOC100507250,
NDUFAF5, BBS9, HLA-E, FKBP5, ARHGAP28, GNS, CHML, ACOT8, LOC100505666, CERCAM, HARS1, C5orf34, LOC100630923, ERVK13-1, H2BC15, H1-9P, MBTPS2, CAMK1, HSD11B1L, LOC100506469, CCDC59, CCDC28A, BBS2, HCG25, ADAT2,
HIF1AN, MEIS1, COMMD4, IQCB1, BBS12, NDUFAF8, ATP5MC2, ANKAR, MLLT11, CEP78, ITPR2, KAT14, CEP290, GTF3C1, CORO6, EFS, CLCC1, LZIC, DHRS4, KIF18A, DNAJB5, NPFF, HEATR6, NR2C2AP, ANKRD39,
MYL6B, CCDC61, L3MBTL2, DDIT3, NIPSNAP3A, PRXL2C, NDUFB5, LYSMD1, AUP1, E2F5, ABHD12, BET1L, DENND10P1, ATP2A1, CNTD1, DCPS, IFT81, LOC100294362, DDX54, MARCKSL1, DNAJB9, MPST, ADGRA2, MRPL9, BSCL2,
MAP3K11, HELZ2, CPS1, NLRC5, CEP19, DNAJC27-AS1, ACOT13, MTRES1, ANGPTL2, EXOSC5, C3orf18, GUSBP11, HAGH, CBFA2T2, LGALS1, MRPL34, FBXO48, ABITRAM, IFT52, GLOD4, KCTD5, S1PR3, ALKBH4, LOC729506, GDPGP1,
LSM11, IFITM3, MYLIP, EDN1, ADHFE1, MIR663A, KCNB1, F11R, ABTB1, NEU1, ADAT1, GOLGA1, NSMCE3, EID2B, ARFIP2, ERCC4, CHST10, DLX1, FAM86HP, WASHC5, CLEC2B, EXOC6, F13A1, COMMD3-BMI1, FBXL2,
CHRNB1, LOC100630918, GEMIN6, CCDC66, BABAM2, EIF2B3, ATP13A2, GLI4, PCOTH, CLCN6, CIB1, CEMIP, INTS3, ALG13, MED29, MIR4745, COQ5, IER2, COMMD3, KLC2, HYAL3, EMC6, C8orf48, MSX2, AKT1S1,
CST3, ANKZF1, MAGEF1, MTFP1, DPH3, CCAR2, NAT9, EOLA1, FSAF1, NID1, FUT4, GGA3, CCDC134, ETFB, DKK3, METTL21A, CTBS, LRFN4, CASKIN2, GGH, HPF1, ACTR8, MYC, NPHP4, C2orf42,
MAGEH1, ICMT, CNEP1R1, EXOC6B, MPHOSPH10, ADRA1B, ARHGAP1, FAM180A, IMPA1, NMNAT1, GJC2, TRAPPC14, NEK11, MCOLN1, ANGEL1, MFAP2, CEP44, GRN, FBXO46, BAK1, HDLBP, ADM, LIMK2, KPNB1, DMAC2L,
MIR532, MIGA2, CCDC117, GPN2, SVBP, NGLY1, RIOX2, EEF1A1, BLTP2, MIB2, LAMTOR5, PHETA1, GIN1, DRC4, ELAC1, CUEDC2, MSRB2, EOLA2, LOC100507373, NFATC2IP, MED25, MRPL21, LIN37, CNPPD1, CASP8AP2,
CUTC, CHCHD4, ITPA, LOC100130451, CEP85L, MIR3193, INO80B-WBP1, KLHL12, ELMOD2, ASB16-AS1, CHKB-CPT1B, GPKOW, FHIP2A, MPP4, LOC389247, C2CD5, ANAPC11, KAT8, MIR27A, ASAP3, BAHCC1, CREBL2, C20orf144, FLJ21408, FANCA,
CCDC137, HDAC6, JUNB, CENPH, CCNQ, LOC285074, LOC257396, BCDIN3D, MIR1537, HEXB, KDM6B, DGKE, NECAB3, MAZ, FUNDC2, CCDC124, HOXA6, GCAT, HACE1, APEX1, MZB1, CIDECP1, CNPY2, NOG, ITGB8,
B9D2, CLPB, CHD3, NR1H3, GID4, C12orf57, MIR330, KATNB1, NKX2-6, ANKRD24, EAPP, MIR1301, FAM174C, LENG1, C4orf46, LINC00471, ALDH16A1, AHI1, NPHP3, MIER3, DDX19A, CEP97, H2BC12, RIDA, ELP2,
MRPS12, DRAM1, EXTL1, CIAO2B, COPRS, MIR4714, FUNDC1, HIGD2A, HUS1, EFCAB6, GLA, GPR153, IFT27, HEATR5B, CHEK2, B4GALT7, GLRB, IRX3, MAGI2, COX5B, LIMA1, MAP2K7, NUB1, C16orf86, NIT2,
NHSL3, POLR1G, MIR106B, FAM216A, HIBADH, CCT6A3P, DLL1, MRPL10, ABCF2, CHMP4A, POGLUT2, DZIP3, MPV17, IFITM2, GLRX5, NHP2, HSPA1L, ESRRA, ARAP1, FAM168A, DHODH, MIR4285, LOC100506844, MCM8, ATPAF2,
MAIP1, MIR4519, LOC100379224, COA4, MAPK8, DCLRE1B, KCTD17, DCAF13, CENPS-CORT, CCDC32, KAZALD1, EFCAB11, MIR4536-1, MRPL50, ECE2, KRI1, DNAJC9-AS1, HDDC3, NOC4L, MIR497, MTFMT, MAP4K1, CAMK2N1, HERC2, ATAD5,
GLE1, CHCHD2, PRECSIT, CDK2, DNAJC14, FIG4, H2AC12, NOL3, MST1, DENND10, MXD1, FRS3, SLC61A1, DPH6, KLHDC1, GOLT1B, ARHGEF10, ARHGAP4, HIKESHI, LRRC8B, NHLRC1, CXCL3, DOLK, FZD6, GINS4,
DPAGT1, IDH1, H2AC15, GOLGA8A, LOC100506314, NSMCE4A, TAMALIN, DHRS4-AS1, DNAJC27, DDX39B, HSD17B10, NSMF, MIR500A, C1GALT1C1, E2F2, EIF1B, CCDC120, FIRRM, ATP6V1G2, FBXL12, HSD17B4, IRF9, ARMC9, LTB4R, NKAP,
FMR1-AS1, KRABD4, EIF1, SMIM29, ARRDC2, ATPAF1, HRCT1, MRPL47, HOMER3, ALDH3A2, MIR4467, MYG1, GANAB, DXO, AK9, BPNT1, MRPL19, MRPL48, ATRAID, ABCB8, COX7C, ASTE1, HINT2, ARV1, JKAMP,
LRRC41, PEX39, ACTR5, ASH2L, FABP5, ALDH6A1, ARMCX1, DUSP18, ASCC2, MRPS24, MTIF2, CMTM4, CLDN12, HNRNPA2B1, APH1A
